Disease: retinitis pigmentosa 91
Species: Homo sapiens
Database: Rat Genome Database disease ontology annotations
Description: A retinitis pigmentosa characterized by night blindness and constriction of visual fields, with bone-spicule pigmentation, attenuation of retinal vessels, and optic disc pallor on funduscopy that has material basis in heterozygous mutation in the IMPG1 gene on chromosome 6q14.
Identifier: DOID:0061106
Synonyms: BCAMD; benign concentric annular macular dystrophy; bull's eye maculopathy; Concentric Annular Macular Dystrophy; MCDCA; RP91
Parent terms: is a autosomal dominant disease; is a retinitis pigmentosa; is a macular degeneration
Evidence codes: EXP inferred from experiment; IAGP association of genotype and phenotype

Genes annotated directly (3):
- ABCA4 (ATP binding cassette subfamily A member 4): IAGP from ClinVar PMID:10958763; IAGP PMID:18024811
- CRX (cone-rod homeobox): IAGP from ClinVar PMID:22968130; IAGP from ClinVar PMID:25259927
- IMPG1 (interphotoreceptor matrix proteoglycan 1): EXP from CTD; IAGP from OMIM; IAGP from ClinVar PMID:14691150; 1 more
